Infection
Homo sapiens, DisGeNET, all sources

UMLS: C3714514
Class: Pathologic Function

Score 0.3 or more (7):
MBL2 TNF CRP G6PD POMC PEPD SAMD9

Score 0.1 to 0.3 (9):
CCR5 IFNG IL1B CXCL8 IL10 IL18 TGFB1 TLR4 TP53

Score below 0.1, mostly text-mined (475):
IRF3, TLR3, APOBEC3G, IL6, TLR2, TRIM5, BCL2, GHRL, CD81, HLA-DRB1, IFNA1, IL4, CXCL10, MIF, MX1, PDCD1, PTGS2, CCL2, CCL5, CXCL12, STAT1, CD209, CD14, CDKN2A, DEFB4A,
EGFR, IFNB1, IRF1, MMP9, PML, MAPK1, CXCR4, CLEC4M, TLR9, ACE2, BIRC5, CAMP, CD4, SCARB1, CFTR, DAXX, GZMB, ICAM1, IFNGR1, IL2, IL12B, IL13, OAS1, MAPK3, EIF2AK2,
TNFSF10, RIGI, CD274, ABL1, APOE, FAS, CASP3, CD1D, TNFRSF8, CTLA4, CXADR, DEFA1, CXCR3, HLA-E, HLA-G, IDO1, LEP, LTA, MICB, MUC1, NFKB1, CXCL5, SFTPD, VDR, VEGFA,
TNFRSF10B, SOCS3, FOXP3, MAVS, ADAR, AKT1, APOB, FASLG, CEACAM1, BPI, CALCA, CASP9, CAV1, CD80, CD38, CD44, CD63, CDH1, MAPK14, CX3CR1, CYLD, DEFA5, DEFB1, EFNB2, EIF4G1,
EMD, CTTN, F10, FHIT, GSTP1, HLA-A, HLA-B, HLA-DQA1, HLA-DQB1, HMGB1, HMOX1, HSPA8, SP110, IFNAR1, IGF2, IL1RN, IL4R, IL7, IL12RB1, IL15, IL16, IRF7, KLRC1, LMAN1, MMP2,
MPO, MSN, NOS2, OGG1, PCNA, SERPINA1, PLA2G5, PON1, PPIA, PRF1, PTHLH, PTPRC, PTX3, NECTIN1, RNASEL, SAA1, SFTPB, SLAMF1, SLC11A1, SLPI, SOD1, SOD2, SSTR3, TAP1, TAP2,
TERT, TNFRSF1B, EZR, IL33R, BAG3, KLRK1, TBK1, IL22, IRAK4, TLR7, DEFB103B, IL21, TP53AIP1, IFIH1, APOBEC3F, IFNL1, ABCA4, ADM, PARP1, ADRB2, AHSG, ALAD, ALOX5, ANPEP, APCS,
APEX1, BIRC3, XIAP, APOA1, APOC1, APOH, APP, RHOA, ATM, BAD, BAX, BCL2A1, BCL2L1, CXCR5, C1QBP, C2, C4A, C6, CACNA1C, CASP1, CASP8, CAV2, RUNX3, CD2, CD27,
CD86, CD33, CD36, CD40, CD59, CEBPB, CHIT1, CHUK, CCR1, CCR7, COL2A1, CSF3, CTBP1, CTNNA1, CTNNB1, CYP2D6, CD55, DNM2, DNMT3B, DPP4, E2F1, EIF4E, ENG, ESR1, F2R,
F3, FAP, FASN, FCAR, FCGR2A, FCGR3A, FLNA, FLT3LG, FOS, FTH1, FTL, GAST, FUT2, FUT3, GZMA, HCK, CFH, HFE, HIF1A, HLA-C, HNRNPA1, HRAS, HSPB1, HSPD1, DNAJB1,
IFI16, IFIT2, IFIT1, IFN1@, IFNA4, IFNAR2, IFNGR2, IGF2R, CCN1, IGH, IGHG2, IL1R1, IL2RA, IL5, IL9, IL10RA, IL12RB2, IL17A, ILF3, ITGA6, ITGA5, ITGB2, JAK1, KIR2DL1, KIR3DL1,
KLRD1, KPNB1, KPNA2, LAMA5, LBP, LDLR, LGALS3, LPL, LTF, SH2D1A, M6PR, SMAD3, SMAD5, MAPT, CD46, MDM2, RAB8A, MGMT, CIITA, CXCL9, MLH1, MMP3, MPL, MRE11, MSI1,
MT1A, MTHFR, MUC6, MYC, MYD88, NEFL, NFATC3, NFIB, NFKBIA, NMT1, NTRK1, OSM, PAK1, PDGFB, PDGFRA, SLC26A4, PI3, PIK3CA, PIK3CG, PLAT, PLAU, PLAUR, PLEC, PMAIP1, PPARA,
PPARG, PRKCA, PRKCE, PRKCQ, PRKDC, PRNP, PROS1, PSMB8, PTBP1, PTGS1, PTH1R, PTPN11, PVR, RAF1, RB1, RBBP8, RELA, RYR1, S100B, CCL3, CCL3L1, CCL19, CCL20, CCL21, CCL24,
SELE, SELL, SFTPC, SLC2A1, SLC4A1, SMARCB1, SMN1, SIGLEC1, SP1, SPI1, SPP1, SRPK1, SRPK2, STAT3, STAT6, SYK, TRD, TRG, TFF2, TG, TIA1, TIAL1, TIMP1, TLR1, TLR5,
TNFRSF1A, TOP1, TP73, TPO, HSP90B1, TNFRSF4, UBE3A, VCAM1, VIM, VIPR1, XDH, ZNF175, IL1R2, IRS4, GBF1, RIPK1, TNFRSF14, RIPK2, FADD, TNFRSF10D, TNFRSF10A, IL18R1, HDAC3, IER3, AP3D1,
CLDN1, CD83, ADIPOQ, EIF2AK3, IKBKE, TBKBP1, HS3ST2, NR1H4, NUP153, THOC1, TANK, HDAC6, BCL2L11, NAMPT, DHRS9, KLRG1, TLR6, CCL26, TRIM22, NOD1, CXCL13, KHDRBS1, CTCF, TNFSF13B, MASP2,
LILRB1, YWHAQ, PSIP1, RASSF1, SP140, ATF5, SWAP70, NUP62, LY96, PTPN22, SIGLEC7, BBC3, APOBEC3C, FLVCR1, ICOS, PILRA, TBX21, SH3KBP1, IL20, DERL2, IL23A, APOM, GKN1, CCL28, RETN,
AICDA, RPTOR, HAMP, CYREN, RNASEH2B, PDCD1LG2, ANTXR1, MAP1LC3A, CFAP91, IL33, SAT2, NLRP3, TIRAP, DCD, LRRC15, GAB3, NFAM1, APOBEC3H, RICTOR, REXO1L1P, IFNL2, H19, MIR155, MIR21, PNPP1
